Organism: Canis lupus familiaris
Source: Gene Ontology annotations
Aspect: biological process
Evidence codes: IEA electronic annotation; ISS sequence or structural similarity

Genes annotated directly (2):
- CLN3 (CLN3 lysosomal/endosomal transmembrane protein, battenin): involved in, IEA; ISS
- HDHD5 (haloacid dehalogenase like hydrolase domain containing 5): involved in, IEA

Further genes annotated to more specific terms (124):
PIGC, HYCC1, CDIPT, CEPT1, ABHD8, EFR3B, APOA1, ATM, PIP4K2C, PIGH, CHKA, SOCS5, PIP5K1C, PIGP, FIG4, PGAP2, LOC100856339, PIP4K2B, LPCAT2, LIPI, LPCAT3, CDS1, ALOX15, TAMM41, AGPAT2,
VAC14, ABHD4, PCYT1A, INPP4B, PLCG2, SOCS6, AGPAT1, MTMR4, PI4K2A, DPM1, GPAM, PIGO, IP6K3, PCYT2, LIPH, IMPA1, PIGW, PIGG, ITPKA, PIK3CA, CWH43, DGKQ, SELENOI, PIK3C2A, PTDSS1,
DGKG, PIK3CG, PCYT1B, TMEM150A, DGKE, A0A8I3NLZ1, PIGU, IP6K2, PI4KA, UVRAG, PI4KB, PIGL, PIK3R4, PGAP4, PTDSS2, PIGB, PGAP3, TTC7B, CDS2, ARV1, CISH, SOCS7, TTC7A, PI4K2B, PGS1,
PNPLA3, DGKK, PIP5KL1, PIGK, PIK3CB, HYCC2, ITPKC, SOCS2, SOCS4, PIP4K2A, PIGM, PIK3R2, ITPKB, PIGS, APOA2, PIP5K1B, PLD2, PEMT, DPM2, PIGZ, DGKA, PIK3C2B, CHPT1, PIGV, PIGF,
ETNK2, ATG14, PIP5K1A, PIK3C2G, PTPMT1, MPPE1, IP6K1, PIK3C3, PITPNC1, ABHD5, IMPA2, MBOAT7, PLD1, INPP4A, PIGN, CHKB, PIGX, PIGQ, ETNK1, PIK3CD, PIK3R1, MTMR3, PISD, SOCS3

GO term: glycerophospholipid biosynthetic process
The chemical reactions and pathways resulting in the formation of glycerophospholipids, any derivative of glycerophosphate that contains at least one O-acyl, O-alkyl, or O-alkenyl group attached to the glycerol residue.
Identifier: GO:0046474
Synonyms: glycerophospholipid anabolism; glycerophospholipid biosynthesis; glycerophospholipid formation; glycerophospholipid synthesis; phosphoglyceride biosynthesis; phosphoglyceride biosynthetic process
Parent terms: is a glycerophospholipid metabolic process; is a phospholipid biosynthetic process; is a glycerolipid biosynthetic process
Child terms with annotated genes: GPI anchor biosynthetic process (26); phosphatidylethanolamine biosynthetic process (9); phosphatidic acid biosynthetic process (15); phosphatidylglycerol biosynthetic process (3); phosphatidylcholine biosynthetic process (10); phosphatidylserine biosynthetic process (2); phosphatidylinositol biosynthetic process (9); platelet activating factor biosynthetic process (2); CDP-diacylglycerol biosynthetic process (4); phosphatidylinositol phosphate biosynthetic process (52)
